# gonadotropin secretion

Organism: Canis lupus familiaris
Source: Gene Ontology annotations
Aspect: biological process
Evidence codes: IEA electronic annotation

The regulated release of a gonadotropin, any hormone that stimulates the gonads, especially follicle-stimulating hormone and luteinizing hormone.

Genes annotated directly (1):
- NIBAN2 (niban apoptosis regulator 2): involved in, IEA

Identifier: GO:0032274
Synonyms: gonadotrophin secretion
Parent terms: is a hormone secretion
